Transcription factor: CTCF (CCCTC-binding factor)
Species: Homo sapiens
Database: DoRothEA
Confidence scale: A (highest, curated) to E (lowest, predicted from motifs or co-expression)

Confidence A, negative mode of regulation (26):
- ACTR3 (actin related protein 3)
- AKT1 (AKT serine/threonine kinase 1)
- ALDH1A3 (aldehyde dehydrogenase 1 family member A3)
- ARL2 (ARF like GTPase 2)
- BCL2L14 (BCL2 like 14)
- BCL6 (BCL6 transcription repressor)
- COMMD2 (COMM domain containing 2)
- ESRP2 (epithelial splicing regulatory protein 2)
- GPR156 (G protein-coupled receptor 156)
- HAUS7 (HAUS augmin like complex subunit 7)
- MMP10 (matrix metallopeptidase 10)
- MYC (MYC proto-oncogene, bHLH transcription factor)
- NPC1 (NPC intracellular cholesterol transporter 1)
- NT5C3A (5'-nucleotidase, cytosolic IIIA)
- PAGE4 (PAGE family member 4)
- PRNT (prion locus lncRNA, testis expressed)
- RBM39 (RNA binding motif protein 39)
- RBMS3 (RNA binding motif single stranded interacting protein 3)
- S100Z (S100 calcium binding protein Z)
- STAB2 (stabilin 2)
- TERT (telomerase reverse transcriptase)
- TNFRSF18 (TNF receptor superfamily member 18)
- TRO (trophinin)
- ZNF462 (zinc finger protein 462)
- ZNF763 (zinc finger protein 763)
- ZNHIT2 (zinc finger HIT-type containing 2)

Confidence A, positive mode of regulation (91):
- ABCA2 (ATP binding cassette subfamily A member 2)
- ACKR3 (atypical chemokine receptor 3)
- ACVR1C (activin A receptor type 1C)
- AHCYL1 (adenosylhomocysteinase like 1)
- ANG (angiogenin)
- ANKRD46 (ankyrin repeat domain 46)
- APP (amyloid beta precursor protein)
- ASAP2 (ArfGAP with SH3 domain, ankyrin repeat and PH domain 2)
- ATN1 (atrophin 1)
- ATXN7 (ataxin 7)
- B4GALNT1 (beta-1,4-N-acetyl-galactosaminyltransferase 1)
- BATF2 (basic leucine zipper ATF-like transcription factor 2)
- BBC3 (BCL2 binding component 3)
- BICD2 (BICD cargo adaptor 2)
- C1R (complement C1r)
- CCL16 (C-C motif chemokine ligand 16)
- CCND1 (cyclin D1)
- CD80 (CD80 molecule)
- CDKN2A (cyclin dependent kinase inhibitor 2A)
- CELSR3 (cadherin EGF LAG seven-pass G-type receptor 3)
- CEP135 (centrosomal protein 135)
- CFTR (CF transmembrane conductance regulator)
- CHRNA6 (cholinergic receptor nicotinic alpha 6 subunit)
- CIDEB (cell death inducing DFFA like effector b)
- CNIH1 (cornichon family member 1)
- COL27A1 (collagen type XXVII alpha 1 chain)
- CSF2 (colony stimulating factor 2)
- CT45A5 (cancer/testis antigen family 45 member A5)
- DEFB123 (defensin beta 123)
- DIP2B (DIP2 acetate--CoA ligase B (putative))
- DMKN (dermokine)
- DMPK (DM1 protein kinase)
- ELP5 (elongator acetyltransferase complex subunit 5)
- EPHB1 (EPH receptor B1)
- EPX (eosinophil peroxidase)
- ETNK2 (ethanolamine kinase 2)
- FBXO7 (F-box protein 7)
- GALNT6 (polypeptide N-acetylgalactosaminyltransferase 6)
- GALT (galactose-1-phosphate uridylyltransferase)
- GAS7 (growth arrest specific 7)
- GRIN3A (glutamate ionotropic receptor NMDA type subunit 3A)
- H19 (H19 imprinted maternally expressed transcript)
- HEBP2 (heme binding protein 2)
- HMCN1 (hemicentin 1)
- HS1BP3 (HCLS1 binding protein 3)
- HSPA5 (heat shock protein family A (Hsp70) member 5)
- IGF2 (insulin like growth factor 2)
- IL19 (interleukin 19)
- IPO13 (importin 13)
- IRAK2 (interleukin 1 receptor associated kinase 2)
- KSR1 (kinase suppressor of ras 1)
- LPIN3 (lipin 3)
- LRRC59 (leucine rich repeat containing 59)
- MB (myoglobin)
- MCM10 (minichromosome maintenance 10 replication initiation factor)
- MEG3 (maternally expressed 3)
- MRPL17 (mitochondrial ribosomal protein L17)
- MYD88 (MYD88 innate immune signal transduction adaptor)
- NBN (nibrin)
- NCBP3 (nuclear cap binding subunit 3)
- NES (nestin)
- NF1 (neurofibromin 1)
- NFE2L2 (NFE2 like bZIP transcription factor 2)
- PBXIP1 (PBX homeobox interacting protein 1)
- PLXNB3 (plexin B3)
- PMPCB (peptidase, mitochondrial processing subunit beta)
- POMT2 (protein O-mannosyltransferase 2)
- POU1F1 (POU class 1 homeobox 1)
- PPARD (peroxisome proliferator activated receptor delta)
- PPRC1 (PPARG related coactivator 1)
- PRSS35 (serine protease 35)
- PTPA (protein phosphatase 2 phosphatase activator)
- PTPRG (protein tyrosine phosphatase receptor type G)
- RAD21 (RAD21 cohesin complex component)
- RARRES1 (retinoic acid receptor responder 1)
- RBL2 (RB transcriptional corepressor like 2)
- RPL39L (ribosomal protein L39 like)
- RPP30 (ribonuclease P/MRP subunit p30)
- SIX5 (SIX homeobox 5)
- SLC6A4 (solute carrier family 6 member 4)
- SMIM7 (small integral membrane protein 7)
- TBC1D14 (TBC1 domain family member 14)
- TMBIM6 (transmembrane BAX inhibitor motif containing 6)
- TRAPPC6A (trafficking protein particle complex subunit 6A)
- TSFM (Ts translation elongation factor, mitochondrial)
- TSPAN16 (tetraspanin 16)
- TYSND1 (trypsin like peroxisomal matrix peptidase 1)
- WT1 (WT1 transcription factor)
- ZNF20 (zinc finger protein 20)
- ZNF613 (zinc finger protein 613)
- ZNF804B (zinc finger protein 804B)
